nucleotide metabolic process
Drosophila melanogaster, Gene Ontology annotations

The chemical reactions and pathways involving a nucleotide, a nucleoside that is esterified with (ortho)phosphate or an oligophosphate at any hydroxyl group on the glycose moiety; may be mono-, di- or triphosphate; this definition includes cyclic nucleotides (nucleoside cyclic phosphates).

Identifier: GO:0009117
Synonyms: nucleotide metabolism
Parent terms: is a nucleoside phosphate metabolic process
Child terms with annotated genes: purine nucleotide metabolic process (168); pyrimidine nucleotide metabolic process (20); nucleotide biosynthetic process (111); nucleotide catabolic process (48); cyclic nucleotide metabolic process (32); ribonucleotide metabolic process (143); 2'-deoxyribonucleotide metabolic process (8); diadenosine polyphosphate metabolic process (1); nicotinamide nucleotide metabolic process (65); flavin adenine dinucleotide metabolic process (3)
Aspect: biological process
Evidence codes: IDA direct assay; TAS traceable author statement

Genes annotated directly (2):
- awd (abnormal wing discs): involved in, TAS PMID:7669763
- Aps (Aps pyrophosphatase): involved in, IDA PMID:20394834

Further genes annotated to more specific terms (192):
Ac13E, Ac3, Ac76E, Ac78C, Ack, ACXA, ACXB, ACXC, ACXD, ACXE, Adk1, Adk2, Adk3, Adsl, Adss, Ak1, Ak2, Ak3, Ald1, Ald2, AMPdeam, Aprt, aralar1, ATPsynB, ATPsynbeta,
ATPsynbetaL, ATPsynC, ATPsynCF6, ATPsynCF6L, ATPsynD, ATPsyndelta, ATPsynE, ATPsynepsilonL, ATPsynF, ATPsynG, ATPsyngamma, ATPsynGL, ATPsynO, blw, bur, CG10738, CG11089, CG11249, CG11811, CG11883, CG12016, CG12229, CG13334, CG13474, CG15458,
CG15459, CG16758, CG17224, CG17300, CG18128, CG1907, CG2246, CG2964, CG30103, CG31183, CG3216, CG32301, CG32305, CG33958, CG34357, CG3788, CG42249, CG42637, CG43373, CG5103, CG5757, CG6330, CG6650, CG6951, CG7059,
CG7069, CG7140, CG7362, CG8036, CG8891, CG9010, CG9541, CG9961, Cmpk, cn, Ctps, cu, Datp, Dhod, dlg1, dnc, dnk, dUTPase, Eno, fal, Fign, Flad1, Flad2, Gapdh1, Gapdh2,
Gart, GC1, GC2, Got1, Got2, Gpdh1, Gpo1, Gpo2, Gpo3, Gyc32E, Gyc76C, Gyc88E, Gyc89Da, Gyc89Db, Gycalpha99B, Gycbeta100B, Hex-A, Hex-C, Hex-t2, HINT1, Idh, knon, l(2)k01209, Ldh, Mdh1,
Mdh2, Men, Men-b, Mesh1, mt:ATPase6, mt:ATPase8, Naam, Nadk1a, Nadk1b, Nadk2, Nadsyn, Naprt, Naxd, Neb-cGP, nmdyn-D6, nmdyn-D7, Nmnat, Nt5b, NT5E-2, NTPase, Paics, Papss, Parg, Pde11, Pde1c,
Pde6, Pde8, Pde9, Pfas, Pfk, Pgd, Pgi, Pgk, Pgls, Pglym78, Pglym87, Pgm1, Prat, Prat2, Prps, PyK, r, r-l, ras, Rfk, Rift, Rpe, Rpi, rut, Sarm,
SdhAL, SdhBL, SdhCL, SdhD, sdt, su(r), sun, Taldo, Tpi, Ts, Uck, veil, Vha55, Vha68-1, Vha68-2, Vha68-3, Zw
